Kinase: STK32B (serine/threonine kinase 32B)
Species: Homo sapiens
Database: KEA3, prePPI library
Content: binding partners predicted by PrePPI

Interacting proteins (272):
ABL1, ABL2, ACVR1, ACVR1C, AKT1, AKT2, AKT3, ALK, APP, ATM, AURKA, BMPR1B, BMX, BRAF, BRSK1, BRSK2, BTRC, CAMK1, CAMK1D, CAMK2A, CAMK2D, CAMK2G, CAMK4, CAMKK1, CAMKK2,
CASK, CCNB1, CCND1, CCND3, CDC42BPA, CDK1, CDK11A, CDK11B, CDK13, CDK14, CDK15, CDK2, CDK20, CDK4, CDK5, CDK5R1, CDK9, CDKL1, CDKL2, CDKL4, CHEK1, CHUK, CIT, CSK, CSNK1A1,
CSNK1D, CSNK1E, CSNK1G1, CSNK2A1, CSNK2A2, CSNK2A3, DAPK1, DAPK2, DAPK3, DCLK1, DCLK2, DDR1, DDR2, DMPK, DYRK1A, DYRK1B, EGFR, ELAVL1, EP300, EPHA10, EPHB2, ERBB2, ERN2, EZR, FGFR2,
FLT1, FYN, GNAI2, GNAL, GNAZ, GNB1, GRB2, GRK1, GRK2, GRK5, GSK3A, GSK3B, HCK, HIPK3, HSP90AA1, HSP90AB1, IGF1R, IKBKB, IKBKE, ILK, INSR, IRAK1, JAK2, JAK3, KALRN,
KIT, KSR1, KSR2, LATS1, LATS2, LCK, LIMK1, LIMK2, LYN, MADD, MAK, MAP2K3, MAP2K6, MAP3K1, MAP3K10, MAP3K11, MAP3K12, MAP3K13, MAP3K14, MAP3K19, MAP3K2, MAP3K20, MAP3K21, MAP3K3, MAP3K4,
MAP3K5, MAP3K7, MAP3K8, MAP4K1, MAP4K2, MAP4K3, MAP4K5, MAPK1, MAPK10, MAPK11, MAPK14, MAPK15, MAPK3, MAPK6, MAPK8, MAPK8IP3, MAPK9, MAPKAPK2, MAPKAPK5, MARK2, MARK3, MARK4, MAST1, MAST3, MAST4,
MATK, MKNK1, MKNK2, MOS, MYLK, MYO3B, NEK10, NEK6, NEK8, NEK9, NIM1K, NLK, NRK, NUAK1, NUAK2, OXSR1, PAK1, PAK2, PAK3, PAK4, PAK6, PAN2, PDGFRA, PDGFRB, PDPK1,
PDPK2P, PHKG1, PHKG2, PIK3R4, PIM1, PIM3, PKN1, PKN3, PLK1, PLK2, PLK3, PNCK, PNPLA7, PRAG1, PRKAA1, PRKAB1, PRKACA, PRKACB, PRKACG, PRKAR1B, PRKAR2A, PRKAR2B, PRKCA, PRKCB, PRKCD,
PRKCE, PRKCG, PRKCH, PRKCI, PRKCQ, PRKCZ, PRKD1, PRKD3, PRKG1, PRKG2, PSKH1, PSKH2, PTK2, PTK2B, PTK6, PXK, RAF1, RBBP4, RET, RIPK1, RIPK2, ROR1, RPS6KA1, RPS6KA2, RPS6KA3,
RPS6KA4, RPS6KA5, RPS6KB1, RPS6KB2, RPS6KC1, RPS6KL1, RYK, SBK2, SCYL2, SGK1, SGK2, SGK3, SLK, SNRK, SPEG, SRC, SRMS, SRPK1, STAT1, STK11, STK24, STK25, STK26, STK3, STK4,
STK40, TBCK, TGFBR1, TRIB1, TRIB3, TRIM28, TRIO, TSSK1B, TSSK2, TSSK6, TTBK1, ULK1, ULK2, ULK3, ULK4, WDR54, WNK2, WNK3, YWHAB, YWHAE, YWHAQ, YWHAZ
